Set: MP_OCULAR_HYPOTELORISM
Species: Mus musculus
Database: MSigDB 2026.2.Mm, Mammalian Phenotype Ontology
Description: decreased interpupillary distance, i.e. decreased distance between the center of the pupils of the two eyes
Exact source: MP:0006197

Members (11):
Crkl, Disp1, Dync2h1, Ift27, Ift57, Lmna, Nosip, Pgap1, Sirt1, Wdr11, Zic2
